abnormal finger flexion creases
Homo sapiens, Harmonizome dataset HPO Gene-Disease Associations

Link: http://compbio.charite.de/hpoweb/showterm?id=HP:0006143
Set type: phenotype
Association: gene-phenotype associations by mapping disease genes to disease phenotypes
Measurement: association by data aggregation

Genes (14):
- PIEZO2 (piezo type mechanosensitive ion channel component 2)
- HOXD13 (homeobox D13)
- MYH3 (myosin heavy chain 3)
- RBBP8 (RB binding protein 8, endonuclease)
- TPM2 (tropomyosin 2)
- WNT7A (Wnt family member 7A)
- TNNT3 (troponin T3, fast skeletal type)
- LMX1B (LIM homeobox transcription factor 1 beta)
- MASP1 (MBL associated serine protease 1)
- ATR (ATR checkpoint kinase)
- TNNI2 (troponin I2, fast skeletal type)
- TBX15 (T-box transcription factor 15)
- NOG (noggin)
- IHH (Indian hedgehog signaling molecule)
